# PKD2

Organism: Homo sapiens
Source: Harmonizome dataset KEA Substrates of Kinases
Set type: kinase
Association: substrate-kinase associations from low-throughput or high-throughput phosphoproteomics data
Measurement: association by data aggregation

polycystic kidney disease 2 (autosomal dominant). This gene encodes a member of the polycystin protein family. The encoded protein is a multi-pass membrane protein that functions as a calcium permeable cation channel, and is involved in calcium transport and calcium signaling in renal epithelial cells. This protein interacts with polycystin 1, and they may be partners in a common signaling cascade involved in tubular morphogenesis. Mutations in this gene are associated with autosomal dominant polycystic kidney disease type 2. [provided by RefSeq, Mar 2011] (NCBI Entrez Gene Database, 5311)

Genes (12):
HAX1 ACTN2 PACS1 PRKD2 TPM1 DIAPH1 TNNI3 PI4KB TRPC1 PKD2 PACS2 CD2AP

Link: http://www.ncbi.nlm.nih.gov/gene/5311
